# Endothelial Cell Capillary Mouse

Organism: Mus musculus
Source: Enrichr library CellMarker 2024
Set type: marker genes of a cell type
Resource: http://bio-bigdata.hrbmu.edu.cn/CellMarker/

Genes (14):
Glul, Adgre5, Cldn5, Adgrl3, Glp1r, Plcb1, Gpihbp1, Epas1, Sgk1, Prdx6, Edn1, Ntrk2, Hmcn1, Ca4
